GO term: arrestin family protein binding
Species: Macaca mulatta
Database: Gene Ontology annotations
Description: Binding to a member of the arrestin family, proteins involved in agonist-mediated desensitization of G protein-coupled receptors.
Identifier: GO:1990763
Parent terms: is a protein binding
Aspect: molecular function
Evidence codes: IEA electronic annotation

Genes annotated directly: enables, IEA (8):
- ARRB1 (arrestin beta 1)
- ARRDC1 (arrestin domain containing 1)
- CHRM2 (cholinergic receptor muscarinic 2)
- DRD1 (dopamine receptor D1)
- GPR61 (G protein-coupled receptor 61)
- GPR62 (G protein-coupled receptor 62)
- ITCH (itchy E3 ubiquitin protein ligase)
- SLC9A5 (solute carrier family 9 member A5)
